# regulation of lipid kinase activity (GO:0043550)

Organism: Rattus norvegicus
Source: miEAA, GO Annotations indirect mature

microRNAs (2):
rno-miR-106b-5p, rno-miR-93-5p
